ZNF711 (ZFX family zinc finger ZNF711)
Homo sapiens, ChEA3 tissue library, hematopoietic

Content: genes co-expressed with the factor in samples of this tissue

Co-expressed genes (300):
COX6B1P2, SERTM2, TAS2R9, LATS2, HNRNPMP1, RP11-219G17.6, AC006077.4, RP11-820K3.4, UBE2CP3, RP3-363L9.1, ATP5PBP7, NDUFA3P1, AHCYP7, RGPD5, AHCYP5, AHCYP2, IAH1, AC114812.10, REV3L, RP11-245G13.1, AC009965.1, PDZD2, PLIN1, CPS1, SLC1A6,
CBX3P5, TSNAXIP1, ANGPTL6, CRHBP, RP11-397E7.1, ANKRD28, MRRF, RP11-203I16.7, AC107083.1, RPL6P29, RP4-791C19.1, MEIS1, ZFP37, RP4-663N10.2, MAST4, KCNK7, AGO4, OSTCP8, FKTN, CACNB2, MORF4L2, CCDC175, SNX19P3, RP11-544M22.3, TCTN2,
ZNF723, OR9H1, ZNF883, LY75-CD302, SRSF6, HSPE1P12, MIDEAS, PPP1CB, RPL12P11, RPL7P18, AC093106.6, RP11-637O19.3, OGA, PNO1, WNT2B, DOCK5, RP11-617J18.1, PEAR1, ZDHHC14, TRMT10B, DNAJB14, EMCN, CLIC6, NAA15, RP11-693N9.2,
AC022819.1, CDY4P, H2AC9P, CA13, DIXDC1, CEP126, BOC, NUDT10, PIGR, SYT15, TMEM67, VCX3B, GOLIM4, RP3-366N23.4, JAK3, SPDYE18, ERN2, SCLY, PARGP1, RP11-90D4.4, MYH7B, MCTP1, NPAT, NKTR, DCUN1D1,
POGLUT1, SETBP1, ZC3H7A, RP11-466G12.3, TMEM196, CELA2A, TAF8, RP11-16E23.4, CTC-260E6.9, PABPC1L2A, CDCP1, SS18, CX3CL1, ATF4P1, ATF4P2, RP11-369K16.1, SKIL, CNNM1, RP11-345I18.4, VAV3, PA2G4P3, ZNF510, MLLT3, CRIP3, NPPA,
SNAPC1, RP11-597G23.1, SAMD5, TMEM80, TIMM44, POPDC1, VWA2, SERPINB6, SLC25A32, SLC4A5, SNRPGP13, HAP1, PAPOLG, QRICH1, CNTNAP5, ODAD2, TRIM74, FNIP1, GLP1R, KRT18P64, COA1, GSDMB, ARRDC3, MALRD1, LLNLF-187D8.1,
ARIH2OS, PTBP2, AC093166.3, P2RX7, MATN2, RP11-528A10.1, COL21A1, ZNF564, TMEM191C, CTNND1, NFIB, MOGAT3, RIMKLB, RP3-468B3.4, MTND1P4, RPL23AP64, SNTB2, ATG10, ATP6V0A2, TMEM252, CLPS, AL365202.1, COLEC11, SLC16A7, ACOT6,
RPL21P135, IGSF1, SHLD2, PZP2P, CCDC27, C16orf54, EEF2K, PZP, NKX6-2, DSG2, MPV17L, RP11-571F15.2, PPP1R12B, C1orf56, SLC30A2, TOR1AIP2, LDHAP4, TCF23, FAM3A, SEC16B, TP53BP1, CGAS, SULT2A1, SLC28A2, CFAP68,
RB1CC1, NPHP1, RPL7P7, RP11-211G3.2, RP11-156J23.1, NACA4P, RGPD6, CELP, RP11-831F12.4, TRIM68, CFTR, AC009967.3, PTPRA, CD109, WNT9A, DLGAP1, NOS2P3, MTND1P3, ZNF155, TMTC3, FRMD4A, UBA6, ZFP2, GGNBP1, RFESDP1,
CDHR3, SLC7A14, SHMT1, CA6, RP3-472M2.2, PTK6, DNAJC19P5, TSPAN6, UGT1A1, PRELID1P4, BPHL, RP11-15G8.1, KCNC4, ZNF487, OR9A3P, PDE5A, INPP4B, KLF17, NDUFA5P4, GAN, ZNF843, GPR12, PRELID3A, HMGB1P24, KCNK3,
NECTIN4, ZNF544, MAP3K12, SLC35F5, CTD-2528L19.4, IGHVII-23-1, ZNF268, EIF2S3, MKRN9P, PRR4, WTAP, LRRC55, LLPH, FIGN, TRPV3, PLSCR2, GDAP2, SLC52A1, MIPEPP3, CABYRP1, SLC29A4, PAPSS1, DUSP11, GMCL1, SEC22B,
NRG4, HIF1A, ANAPC15, HS3ST3A1, GTPBP4, SLC30A6, PRXL2C, ATP6V1G1P7, IQCF3, CGA, ATP6V1A, NEURL2, AC012454.4, CFAP418, OR13C3, CPT1C, ACP7, PTK2, RP11-201O14.2, P2RX5-TAX1BP3, RP11-196I18.3, A1BG, RBPMS, RP11-449H3.3, RP11-313J2.1
